Organism: Homo sapiens
Source: Rat Genome Database Pathway Ontology annotations
Evidence codes: TAS traceable author statement

Genes annotated directly (7):
- APOA1 (apolipoprotein A1): TAS PMID:16011471
- APOA4 (apolipoprotein A4): TAS PMID:16011471
- APOB (apolipoprotein B): TAS PMID:16011471
- APOC1 (apolipoprotein C1): TAS PMID:10073946
- APOC2 (apolipoprotein C2): TAS PMID:10073946
- APOC3 (apolipoprotein C3): TAS PMID:10073946
- APOE (apolipoprotein E): TAS PMID:16011471

Further genes annotated to more specific terms (1):
- ABCA1 (ATP binding cassette subfamily A member 1)

Pathway: altered lipoprotein metabolic pathway
Those lipoprotein metabolic pathways that deviate from what their normal course should be. Aberrant lipoprotein metabolic pathways, alone or in combination with other pathways underlie several diseases.
Identifier: PW:0000484
Parent terms: is a lipoprotein metabolic pathway; is a altered lipid metabolic pathway
Child terms with annotated genes: altered reverse cholesterol transport pathway (1)
